microRNA set: RP1-265C24.9
Species: Homo sapiens
Database: miEAA, NPInter mature

microRNAs (5):
- hsa-miR-190a-5p
- hsa-miR-216a-3p
- hsa-miR-27b-3p
- hsa-miR-3681-3p
- hsa-miR-370-3p
